# negative regulation of acute inflammatory response to non-antigenic stimulus

Organism: Rattus norvegicus
Source: Gene Ontology annotations
Aspect: biological process
Evidence codes: IDA direct assay

Any process that stops, prevents, or reduces the frequency, rate, or extent of an acute inflammatory response to a non-antigenic stimulus.

Genes annotated directly (1):
- Adcyap1 (adenylate cyclase activating polypeptide 1): involved in, IDA PMID:20229361

Identifier: GO:0002878
Synonyms: down regulation of acute inflammatory response to non-antigenic stimulus; down-regulation of acute inflammatory response to non-antigenic stimulus; downregulation of acute inflammatory response to non-antigenic stimulus
Parent terms: is a negative regulation of acute inflammatory response; is a regulation of acute inflammatory response to non-antigenic stimulus
Regulates: negatively regulates acute inflammatory response to non-antigenic stimulus
